Organism: Homo sapiens
Source: Harmonizome dataset DisGeNET Gene-Disease Associations
Set type: disease
Association: gene-disease associations curated from genetic association studies
Measurement: genetic association by data aggregation from genome-wide association and other genetic association studies

Genes (43):
ACVR1, AR, BRAF, DCTN6, DLL3, ERCC1, ESR1, ESR2, FGFR1, GFAP, HEY1, HEY2, HGF, HIF1A, IDH1, IDH2, IFI27, KIAA1549, KRAS, LATS1, LATS2, MET, MIB1, MKI67, MMP3,
MMP9, NCOA3, NDRG1, NF1, NOTCH1, NOTCH2, NTRK2, PSMD9, PTEN, PTPN11, RRAS, SYCP3, TICAM2, TMED7, TMED7-TICAM2, TP53, VEGFA, ZNRD2

Set: Gemistocytic Astrocytoma
Link: https://www.disgenet.org/browser/0/1/0/C0334581
